Phenotype: submission towards male mice
Species: Mus musculus
Database: Mouse Genome Informatics, Mammalian Phenotype annotations of single-gene genotypes
Description: no domineering, assault posture nor hostile physical action toward male mice
Identifier: MP:0001355
Synonyms: lack of aggression towards males
Parent terms: is a abnormal social/conspecific interaction behavior; is a decreased aggression

Genes whose perturbation gives this phenotype (3):
- Tpgs1 (tubulin polyglutamylase complex subunit 1): Tpgs1<Gt(ROSA22)Sor>/Tpgs1<Gt(ROSA22)Sor> PMID:12242242
- Trp73 (transformation related protein 73): Trp73<tm1Fmc>/Trp73<tm1Fmc> PMID:10716451
- Trpc2 (transient receptor potential cation channel, subfamily C, member 2): Trpc2<tm1Rax>/Trpc2<tm1Rax> PMID:11972034; Trpc2<tm1Dlc>/Trpc2<tm1Dlc> PMID:11823606
